GO term: glutathione peroxidase activity
Species: Candida parapsilosis CDC317
Database: Gene Ontology annotations
Description: Catalysis of the reaction: 2 glutathione + H2O2 = oxidized glutathione + 2 H2O.
Identifier: GO:0004602
Parent terms: is a peroxidase activity
Aspect: molecular function
Evidence codes: IEA electronic annotation

Genes annotated directly (3):
- GTT13 (Gtt13p): enables, IEA
- TRP99 (Trp99p): enables, IEA
- GPX3 (Gpx3p): enables, IEA
